Set: PMC7603577 F10
Species: Homo sapiens
Database: Enrichr library PFOCR Pathways 2023
Study: PMC7603577
Set type: genes read from a pathway figure of a published paper
Resource: https://pfocr.wikipathways.org/

Genes (18):
- AKP3
- ALPI (alkaline phosphatase, intestinal)
- ALPL (alkaline phosphatase, biomineralization associated)
- CASP7 (caspase 7)
- FADD (Fas associated via death domain)
- FOS (Fos proto-oncogene, AP-1 transcription factor subunit)
- IL6 (interleukin 6)
- JUN (Jun proto-oncogene, AP-1 transcription factor subunit)
- LTA (lymphotoxin alpha)
- MMP9 (matrix metallopeptidase 9)
- NLK (nemo like kinase)
- TAB1 (TGF-beta activated kinase 1 (MAP3K7) binding protein 1)
- TAB2 (TGF-beta activated kinase 1 (MAP3K7) binding protein 2)
- TAB3 (TGF-beta activated kinase 1 (MAP3K7) binding protein 3)
- TNF (tumor necrosis factor)
- TRADD (TNFRSF1A associated via death domain)
- TRAF2 (TNF receptor associated factor 2)
- TRAF5 (TNF receptor associated factor 5)
